# hereditary spastic paraplegia 2

Organism: Homo sapiens
Source: Rat Genome Database disease ontology annotations
Evidence codes: EXP inferred from experiment; IAGP association of genotype and phenotype; ISS sequence or structural similarity

A hereditary spastic paraplegia that has material basis in mutation in the PLP1 gene on chromosome Xq22.2.

Genes annotated directly (2):
- PLP1 (proteolipid protein 1): EXP from CTD; IAGP from OMIM; IAGP from ClinVar PMID:10319885; 7 more
- SPAST (spastin): IAGP from ClinVar PMID:25741868

Identifier: DOID:0110773
Synonyms: spastic paraplegia 2; spastic paraplegia type 2; SPG2; SPPX2; X-linked spastic paraplegia 2
Parent terms: is a X-linked recessive disease; is a hereditary spastic paraplegia
